GO term: microtubule motor activity
Species: Xenopus tropicalis
Database: Gene Ontology annotations
Description: A motor activity that generates movement along a microtubule, driven by ATP hydrolysis.
Identifier: GO:0003777
Synonyms: ATP-dependent microtubule motor activity
Parent terms: is a cytoskeletal motor activity; is a polypeptide conformation or assembly isomerase activity; is a ATP-dependent activity
Child terms with annotated genes: minus-end-directed microtubule motor activity (16); plus-end-directed microtubule motor activity (5)
Aspect: molecular function
Evidence codes: IBA biological aspect of ancestor; IEA electronic annotation; ISS sequence or structural similarity

Genes annotated directly (1):
- kif11 (kinesin family member 11): enables, IEA; ISS

Genes annotated directly: enables, IEA (30):
kif16b kif17 kif3a kif3c kif19 kif3b kif1b kif14 kif20b cenpe kif14l kif5a kif15 kif26b kifc3 dnah10 kifc1 LOC100490157 LOC100491511 kif18b kif1a kifc2 kif1c kif26a kif18a
kif5b stard9 kif5c kif19l LOC100490298

Genes annotated directly: enables, IEA; IBA (24):
kif13a kif13b kif20a kif21a kif21b kif22 kif23 kif24 kif27 kif28 kif2a kif2c kif4a kif6 kif7 kif9 LOC100490836 LOC100494653 LOC100497128 LOC108648793 LOC108648901 LOC116407755 LOC116407776 XB5953084

Further genes annotated to more specific terms (15):
- dnah1 (dynein axonemal heavy chain 1)
- dnah11 (dynein axonemal heavy chain 11)
- dnah12 (dynein, axonemal, heavy chain 12)
- dnah14 (dynein axonemal heavy chain 14)
- dnah2 (dynein, axonemal, heavy chain 2)
- dnah3 (dynein axonemal heavy chain 3)
- dnah5 (dynein axonemal heavy chain 5)
- dnah6 (dynein, axonemal, heavy chain 6)
- dnah7 (dynein, axonemal, heavy chain 7)
- dnah9 (dynein, axonemal, heavy chain 9)
- dync2h1 (dynein, cytoplasmic 2, heavy chain 1)
- LOC100488102 (dynein heavy chain 5, axonemal)
- LOC100490346 (dynein heavy chain 3, axonemal)
- LOC100497007 (dynein gamma chain, flagellar outer arm)
- LOC100497531 (dynein heavy chain 11, axonemal)
